Gene list: PMC7794523-42003 2020 1584 MOESM17 ESM.xlsx-Data 13-Supplementary Data 14 List Of 518 Up-Regulated DEGs In NTG Vs APP PS1 Mice Matching To Down-Regulated Genes Identified In The Female AMP-AD Cohort
Species: Homo sapiens
Database: Enrichr library Rummagene signatures
Study: PMC7794523
Set type: gene sets mined from supplementary tables of open-access papers
Resource: https://rummagene.com/

Labelled up (525):
SMAD2, BROX, IL17RA, LGALS9C, TMED10, NXN, LGALS9, ATP10D, TEP1, TGFB1, PIK3R5, SNAP23, HIF1A, TMEM123, SERPINE1, FCHSD2, PKN3, NES, TLN1, LGALS9B, S1PR3, MFAP3L, CP, STON1, RELA,
TCIRG1, HVCN1, ADD3, NRROS, PMP22, RAB3IL1, PTCHD1, PLSCR1, OLFML3, DAP, PATL1, ZC3HAV1, SALL1, EIF4EBP1, SIPA1, TBXAS1, DHRS3, SLC37A2, CARHSP1, CD163, NFKB1, SYK, FCGRT, BGN, NMB,
GBP3, LAMC1, IL6ST, NPC1, AQP4, SP110, CTTNBP2NL, SPSB2, CTNNA1, PAWR, GFPT2, CRYBG3, RIGI, IGFBP7, PFKFB3, EVI2B, COL27A1, KCTD11, FAM20C, TMCO4, GEM, HPS4, PODXL, PSMB8, PAK2,
TRAM2, IP6K3, SPI1, SLC7A7, EMP3, PDPN, PTGES, SUN2, SQLE, FNIP2, PCED1A, HEY2, VAT1, ATL3, IRAK3, GRAMD1C, ATOH8, CTSZ, TMEM140, MOB3C, CYBB, ISYNA1, MFNG, NFE2L2, TGFBR2,
CMTM3, HAVCR2, WDR81, TMEM119, RNF135, PARP9, ACVRL1, EPHX1, PLCG2, ARHGAP31, C4B, SURF4, REEP4, PALLD, TOR3A, JAK2, DOCK2, SLC43A3, SLC2A1, PSD4, PLP2, RPL19, TRIM25, CYP20A1, RHBDF2,
RHOA, S100A4, GALM, LCP2, FURIN, ANTXR1, ZNFX1, CLU, AEBP1, RARRES2, CSF1, LYN, TNS1, PLCE1, TAGLN2, RIN2, STON1-GTF2A1L, GRN, PTPN6, CPNE3, PLEK, STOM, SLCO2B1, AXL, ANXA5,
CAPN2, SFRP1, DEGS1, IFIT2, AVEN, BMP2K, PROS1, PTGS1, CTSD, PRPF8, ITGB1, ERG, PEAR1, FGFRL1, RHOJ, RGL1, GSN, CLDN11, ADORA3, LSM14A, DDR2, HK2, MITF, LSM10, CASP6,
HMOX1, IFIT3, LAMP1, SLC4A11, MOB1A, IKZF1, MAPKAPK2, ADNP, ADIPOR2, ABHD4, PIEZO2, ANO6, TRIM56, ASXL2, SIN3A, MSH6, BST2, ERBB2, COTL1, TAF3, TLR2, SPACDR, SPATA13, GPR34, CD34,
DNALI1, BHLHE41, EMILIN1, DOCK11, CEP135, ZMPSTE24, PLD4, SCAMP2, NPC2, GPSM3, LAT2, C4A, FCER1G, DOCK8, PARP4, SGCE, SGK1, STAT3, ELF1, NOTCH4, P4HB, ICAM1, NUPR1, TNFRSF1A, C3AR1,
UNC93B1, CXCL16, HRH3, RHOG, USP53, GBP2, CSF3R, TXNRD1, ARPC1B, IGF2R, CERS2, TMEM43, PTTG1IP, TGFBI, LDLR, EMP1, PYROXD2, RHOC, SF3B1, SELPLG, IFI35, ESAM, NOS3, SSC5D, LYL1,
SERPING1, TBC1D2B, PARP10, TEAD3, SYNGR2, CAP1, APOD, MAN2A1, CFH, TMEM176A, TBC1D5, LMO2, PECAM1, HAUS6, CD151, SOWAHC, RCBTB2, UBE2L6, TNIP2, AGFG2, CD74, ELOVL1, MYO1C, NCOA6, TSPAN14,
CORO1B, CD14, IRF5, GPX1, ITPRIPL2, TNFAIP3, CXCR4, LMAN1, LIPA, BEND7, IGSF6, ID1, CYBRD1, GSDMD, TRIM21, CAPG, VASP, PLAGL2, CNN2, CD37, TBX3, RENBP, IFITM3, NBEAL2, TMEM184B,
LAIR2, MMP2, ZFAND4, CRB2, PML, RRBP1, CRTAP, IFITM2, ANXA3, IQGAP1, PMEPA1, PRCP, PYGL, RPS11, SMOC1, HSPA12B, MAP2K3, RHOU, NEO1, B2M, ASAP3, VIM, GALNT15, NCOA3, NFATC3,
PLXDC2, PHYHD1, ITGA5, PLIN4, TSPO, CD44, GPER1, ABCD1, SASH3, GIMAP1, GNS, SLC44A1, INPP5D, GLTP, ITPK1, VPS54, TFPI, ABCA1, SOCS6, SALL3, CNN3, GFAP, FLI1, ATF1, VAMP3,
MSN, ARHGAP29, FAM167A, NAGLU, PICALM, TYROBP, TRIM47, SDC2, BACH1, GJA4, DTX3L, EHMT1, SLC7A1, SLC35A5, TFCP2L1, NFAM1, TGM2, LPAR6, PRDX6, TMEM176B, S100A6, SAMD9L, FBXO32, EHD2, C5AR1,
LCP1, SPG21, GNG5, GBP1, SRGN, CDC14A, ARAP1, METTL9, BMP6, NOTCH3, BAZ1A, ABCC4, DOK1, SH3BGRL3, STK10, DNPEP, CD109, TIMELESS, WTAP, FOXC1, MBNL1, STT3A, ITGB5, ITGB2, PIK3AP1,
GALNT6, RBPMS, LGALS3BP, LAPTM5, DDR1, ANP32B, IFIH1, ISLR, LAMB2, IER3, LRP5, DNMBP, LTBR, PARP14, HELZ2, MOB3A, CLIC1, WASF2, TICAM1, KLF6, FES, OSBPL11, ITGB4, MCL1, SH3GLB1,
LAIR1, MYD88, LRP10, MYH9, SPPL2A, RGCC, FLNA, UBR5, DBI, RASGRP3, PTPRC, MYOF, PIEZO1, MDFIC, TAB2, INPPL1, HCLS1, TGIF1, ITIH5, NFKB2, RASAL3, SGMS1, HHEX, CD63, OSMR,
SLC1A5, HPS3, HK3, ID3, AJUBA, S100A11, ADAMTSL3, SAMHD1, CTSS, TRAM1, PPP1R18, ABI3, IGFBP5, HGF, TRIP12, FKBP5, IFNGR1, LAYN, GNG5B, SIRT2, CREB3L2, ALOX5AP, ANKFY1, PTBP1, CTSC,
CSF1R, PTAFR, KCNJ2, TDRD7, TREM2, ITGA6, MYO1E, P2RX7, ITGAX, ABCC9, TAP1, RAB29, IL13RA1, SLC52A3, PRELP, TOR4A, SGPL1, CTDSP1, DOCK7, BCL2, NOP14, RAB32, BNIP2, PLIN2, CD84,
FMNL3, CD2AP, ELK3, TLR4, AK3, PPP1R1A, C4B_2, GIMAP8, LGALS3, SORBS1, PLXNB2, ARHGAP17, DNAJC13, FDFT1, PLAUR, BMP7, CMTM6, PKN1, AHNAK, PBXIP1, PDLIM4, CEBPA, PI16, IGSF11, LAMP2
